GO term: glycine catabolic process
Species: Canis lupus familiaris
Database: Gene Ontology annotations
Description: The chemical reactions and pathways resulting in the breakdown of glycine.
Identifier: GO:0006546
Synonyms: glycine breakdown; glycine catabolism; glycine degradation
Parent terms: is a glycine metabolic process; is a amino acid catabolic process; is a proteinogenic amino acid catabolic process
Child terms with annotated genes: glycine decarboxylation via glycine cleavage system (5)
Aspect: biological process
Evidence codes: IEA electronic annotation

Genes annotated directly (2):
- GLDC (glycine decarboxylase): involved in, IEA
- AMT (aminomethyltransferase): involved in, IEA

Further genes annotated to more specific terms (3):
A0A8I3N6Q9, A0A8I3S8Y2, GCSH
